Relations of Homo sapiens PTPRA in curated interaction databases, through Pathway Commons

PTPRA interacts with AKAP5 (BioGRID) [PMID 32062451]; AMFR (BioGRID) [PMID 28675297]; ANK3 (BioGRID) [PMID 32062451]; ARL2 (IntAct/BioGRID) [PMID 27880917]; ASNSD1 (IntAct/BioGRID) [PMID 28514442, 33961781]; ATXN10 (BioGRID) [PMID 28675297]; ATXN2 (IntAct/BioGRID) [PMID 27880917]; B4GAT1 (BioGRID) [PMID 27432908]; BAG6 (BioGRID) [PMID 28675297]; BAIAP2 (IntAct/BioGRID) [PMID 27880917, 32062451]; BASP1 (IntAct/BioGRID) [PMID 27880917, 32062451]; BCAR1 (HPRD) [PMID 10787408]; CACNG6 (BioGRID) [PMID 33961781]; CALM1 (BioGRID/HPRD) [PMID 10893241]; CALM2 (BioGRID/HPRD) [PMID 10893241]; CALM3 (BioGRID/HPRD) [PMID 10893241]; CANX (BioGRID) [PMID 27432908]; CCDC6 (BioGRID) [PMID 32062451]; CCDC88A (IntAct/BioGRID) [PMID 27880917, 32062451]; CDH2 (BioGRID) [PMID 32062451]; CERS2 (BioGRID) [PMID 32062451]; CHL1 (BioGRID) [PMID 18046458]; CKB (BioGRID) [PMID 32062451]; CRK (BioGRID) [PMID 32062451]; CSE1L (BioGRID) [PMID 27432908, 28675297].
PTPRA interacts with CSK (IntAct) [PMID 10698938, 11923305]; CTNNB1 (BioGRID) [PMID 32062451]; CTNND1 (BioGRID) [PMID 32062451]; CYB561 (IntAct/BioGRID) [PMID 28514442, 33961781]; CYFIP1 (BioGRID) [PMID 32062451]; DENND4A (IntAct/BioGRID) [PMID 28514442, 33961781]; EEF2K (IntAct/BioGRID) [PMID 32707033]; EGFR (IntAct/BioGRID) [PMID 28065597, 31980649, 32062451]; EPB41L1 (IntAct/BioGRID) [PMID 27880917]; ERBB2 (BioGRID) [PMID 28065597, 32062451]; ERBIN (BioGRID) [PMID 32062451]; EXOC3 (IntAct/BioGRID) [PMID 27880917, 32062451]; FCN1 (IntAct/BioGRID) [PMID 26186194, 28514442, 33961781]; FRS2 (BioGRID) [PMID 32062451]; FYN (BioGRID/HPRD) [PMID 9535845]; GAB1 (IntAct/BioGRID) [PMID 27880917, 32062451]; GABARAPL2 (IntAct/BioGRID) [PMID 21900206]; GALNT12 (IntAct/BioGRID) [PMID 28514442, 33961781]; GCN1 (BioGRID) [PMID 28675297]; GDNF (IntAct/BioGRID) [PMID 28330616, 32062451]; GPRIN1 (BioGRID) [PMID 32062451]; GPRIN3 (IntAct/BioGRID) [PMID 27880917, 32062451]; GRB2 (BIND/IntAct/BioGRID/HPRD) [PMID 7518772, 8670803, 11923305, 19380743, 23532252, 24189400 and 8 more]; GRP (IntAct) [PMID 10660596]; HCST (BioGRID) [PMID 33961781].
PTPRA interacts with HRAS (BioGRID) [PMID 30639242]; HSPB1 (IntAct/BioGRID) [PMID 25277244]; HUNK (IntAct) [PMID 35914814]; IPO5 (BioGRID) [PMID 28675297]; KCNA2 (BioGRID/HPRD) [PMID 9878055]; KCNB2 (BioGRID) [PMID 32062451]; KCNE3 (BioGRID) [PMID 33961781]; KCNJ16 (IntAct) [PMID 31585087]; KCNMA1 (IntAct/BioGRID) [PMID 27880917]; LCOR (IntAct) [PMID 35914814]; LGALS1 (IntAct/BioGRID) [PMID 28514442, 33961781]; LGALS12 (BioGRID) [PMID 33961781]; LGALS3 (BioGRID) [PMID 33961781]; LGALS8 (IntAct/BioGRID) [PMID 26186194, 28514442, 33961781]; LGALS9 (BioGRID) [PMID 33961781]; LGALS9B (BioGRID) [PMID 33961781]; LINC00839 (BioGRID) [PMID 30631154]; LLGL1 (BioGRID) [PMID 32062451]; LMNB1 (IntAct/BioGRID) [PMID 30021884]; MARCHF1 (BioGRID) [PMID 33961781]; MARCHF4 (BioGRID) [PMID 33961781]; MARK2 (BioGRID) [PMID 32062451]; MARK3 (BioGRID) [PMID 32062451]; MBP (BioGRID) [PMID 23532252]; MKRN2 (BioGRID) [PMID 32460013].
PTPRA interacts with MT-CO2 (BioGRID) [PMID 28675297]; NCBP1 (IntAct/BioGRID) [PMID 27880917]; NCDN (BioGRID) [PMID 27432908]; NCK2 (BioGRID) [PMID 32062451]; NF2 (IntAct/BioGRID) [PMID 27880917, 32062451]; NHSL1 (BioGRID) [PMID 32062451]; NIBAN2 (BioGRID) [PMID 32062451]; NOTCH2 (BioGRID) [PMID 32062451]; NUMB (BioGRID) [PMID 32062451]; NUMBL (BioGRID) [PMID 32062451]; PARD6B (BioGRID) [PMID 32062451]; PCDH7 (BioGRID) [PMID 32062451]; PCM1 (BioGRID) [PMID 32062451]; PDIA6 (BioGRID) [PMID 27432908]; PEAK1 (BioGRID) [PMID 32062451]; PHACTR4 (BioGRID) [PMID 32062451]; PIK3R1 (BioGRID) [PMID 32062451]; PPP4R3A (IntAct/BioGRID) [PMID 26496610]; PRKAR2A (BioGRID) [PMID 32062451]; PRKCD (HPRD) [PMID 11676480]; PSAT1 (IntAct/BioGRID) [PMID 27880917]; PSD3 (IntAct/BioGRID) [PMID 27880917]; PSMD14 (BioGRID) [PMID 30745168]; PSMD4 (BioGRID) [PMID 28675297]; PTGER4 (IntAct/BioGRID) [PMID 28298427].
PTPRA interacts with PTPMT1 (BioGRID) [PMID 28675297]; PTPN13 (BioGRID) [PMID 32062451]; PTPRD (HPRD) [PMID 10777529]; PTPRE (IntAct/BioGRID) [PMID 27432908, 27880917, 28330616, 28514442, 32062451, 33961781]; PTPRF (HPRD) [PMID 10777529]; PTPRG (BioGRID) [PMID 23532252]; PTPRM (HPRD) [PMID 10777529]; PTPRS (HPRD) [PMID 10777529]; RAD23B (BioGRID) [PMID 28675297]; RAPH1 (IntAct/BioGRID) [PMID 27880917, 32062451]; RET (BioGRID) [PMID 32062451]; RNF149 (BioGRID) [PMID 33961781]; ROR2 (BioGRID) [PMID 32062451]; RPL39 (IntAct) [PMID 31585087]; RPS15 (IntAct) [PMID 31585087]; RYK (BioGRID) [PMID 33961781]; SAAL1 (BioGRID) [PMID 27432908]; SHB (BioGRID) [PMID 32062451]; SHC1 (IntAct) [PMID 28065597]; SIRPA (BioGRID) [PMID 19299420]; SLC6A15 (BioGRID) [PMID 32062451]; SMN1 (BioGRID) [PMID 32062451]; SMN2 (BioGRID) [PMID 32062451]; SP4 (IntAct/BioGRID) [PMID 28514442, 33961781]; SPINT2 (BioGRID) [PMID 32062451].
PTPRA interacts with SRC (IntAct/BioGRID/HPRD) [PMID 10698938, 11923305, 23532252, 33961781]; SYAP1 (BioGRID) [PMID 32062451]; TMEM51 (IntAct/BioGRID) [PMID 27880917]; TMPRSS11B (BioGRID) [PMID 34709727]; TNIP2 (BioGRID) [PMID 27609421]; TNPO1 (BioGRID) [PMID 27432908]; TNPO3 (BioGRID) [PMID 27432908]; TPCN2 (IntAct/BioGRID) [PMID 28514442, 33961781]; TRIM67 (BioGRID) [PMID 36215168]; TULP3 (BioGRID) [PMID 32062451]; TXNDC5 (BioGRID) [PMID 27432908]; TYK2 (BioGRID) [PMID 32062451]; UNC5B (BioGRID) [PMID 32062451]; UNC5C (BioGRID) [PMID 32062451]; UVRAG (IntAct/BioGRID) [PMID 20562859]; VCP (BioGRID) [PMID 28675297]; VIRMA (BioGRID) [PMID 29507755]; VPS25 (IntAct/BioGRID) [PMID 27880917]; XPO4 (BioGRID) [PMID 27432908]; XPO5 (BioGRID) [PMID 27432908]; XPO6 (BioGRID) [PMID 27432908]; XPOT (BioGRID) [PMID 27432908]; YWHAZ (IntAct/BioGRID) [PMID 26496610].